Organism: Gallus gallus
Source: Gene Ontology annotations
Aspect: biological process
Evidence codes: IBA biological aspect of ancestor; IEA electronic annotation; ISS sequence or structural similarity

Genes annotated directly (7):
- ATXN3 (ataxin 3): involved in, ISS
- CAV1 (caveolin 1): involved in, IEA
- DNAJB12 (DnaJ heat shock protein family (Hsp40) member B12): involved in, IBA; IEA
- DNAJB14 (DnaJ heat shock protein family (Hsp40) member B14): involved in, IBA
- DNAJC18 (DnaJ heat shock protein family (Hsp40) member C18): involved in, IBA
- STUB1 (STIP1 homology and U-box containing protein 1): involved in, IBA; IEA; ISS
- UFD1 (ubiquitin recognition factor in ER associated degradation 1): involved in, IEA

Further genes annotated to more specific terms (5):
- KLHL15 (kelch like protein 15)
- RNF126 (ring finger protein 126)
- UBR4 (ubiquitin protein ligase E3 component n-recognin 4)
- UBR5 (ubiquitin protein ligase E3 component n-recognin 5)
- CUL3 (cullin 3)

GO term: cellular response to misfolded protein
Any process that results in a change in state or activity of a cell (in terms of movement, secretion, enzyme production, gene expression, etc.) as a result of a misfolded protein stimulus.
Identifier: GO:0071218
Parent terms: is a cellular response to topologically incorrect protein; is a response to misfolded protein
Child terms with annotated genes: cytoplasm protein quality control by the ubiquitin-proteasome system (3); nuclear protein quality control by the ubiquitin-proteasome system (3)
